PECAPJ49 UPPER AERODIGESTIVE TRACT
Homo sapiens, Enrichr library Cancer Cell Line Encyclopedia

Set type: genes highly expressed in a cancer cell line relative to other lines
Resource: https://portals.broadinstitute.org/ccle/home

Genes (46):
- ANKUB1 (ankyrin repeat and ubiquitin domain containing 1)
- CALML3 (calmodulin like 3)
- CCDC140 (CCDC140 long non-coding RNA)
- CCN6 (cellular communication network factor 6)
- CERS3 (ceramide synthase 3)
- CFAP251 (cilia and flagella associated protein 251)
- CIMAP1C (ciliary microtubule associated protein 1C)
- COX7B2 (cytochrome c oxidase subunit 7B2)
- CSF2 (colony stimulating factor 2)
- EFHD2 (EF-hand domain family member D2)
- H2BC3 (H2B clustered histone 3)
- H3C7 (H3 clustered histone 7)
- HCG4 (HLA complex group 4)
- HPCAL4 (hippocalcin like 4)
- IL1B (interleukin 1 beta)
- IL33R (interleukin 33 receptor)
- IL36G (interleukin 36 gamma)
- KLC3 (kinesin light chain 3)
- KLK5 (kallikrein related peptidase 5)
- KRT14 (keratin 14)
- KRT6B (keratin 6B)
- KRT6C (keratin 6C)
- LINC00485 (long independently transcribed non-coding RNA 485)
- LOC100287558
- LOC100507033
- LOC201651
- LOC390940
- LYLDT1 (lysosomal-lipid droplet tether 1)
- NOP14-AS1 (NOP14 antisense RNA 1)
- NR6A1 (nuclear receptor subfamily 6 group A member 1)
- PICSAR (P38 inhibited cutaneous squamous cell carcinoma associated lincRNA)
- PPP4R4 (protein phosphatase 4 regulatory subunit 4)
- PSORS1C1 (psoriasis susceptibility 1 candidate 1)
- RACGAP1P1 (Rac GTPase activating protein 1 pseudogene 1)
- RNASE7 (ribonuclease A family member 7)
- SERPINB3 (serpin family B member 3)
- SERPINB4 (serpin family B member 4)
- SOX15 (SRY-box transcription factor 15)
- SPACA9 (sperm acrosome associated 9)
- SPRR2C (small proline rich protein 2C (pseudogene))
- TMEM40 (transmembrane protein 40)
- TNIP3 (TNFAIP3 interacting protein 3)
- TRMO (tRNA methyltransferase O)
- TSBP1 (testis expressed basic protein 1)
- XK (X-linked Kx blood group antigen, Kell and VPS13A binding protein)
- ZNF385A (zinc finger protein 385A)
